ureteric bud formation
Gallus gallus, Gene Ontology annotations

The developmental process pertaining to the initial formation of the ureteric bud from the Wolffian duct. This process begins when the bud protrudes from the duct and ends when it is a recognizable bud.

Identifier: GO:0060676
Parent terms: is a mesonephric tubule formation; part of ureteric bud morphogenesis
Aspect: biological process
Evidence codes: IEA electronic annotation; ISS sequence or structural similarity

Genes annotated directly (4):
- GATA3 (GATA binding protein 3): involved in, ISS; IEA
- NOG (noggin): involved in, IEA
- GREM1 (gremlin 1, DAN family BMP antagonist): involved in, IEA
- GDNF (glial cell derived neurotrophic factor): involved in, IEA
